Organism: Mus musculus
Source: miEAA, miRTarBase mature

microRNAs (3):
- mmu-miR-129-5p
- mmu-miR-182-5p
- mmu-miR-96-5p

microRNA set: Srrm1
